H3K79me2 H1-hESC hg19
Homo sapiens, Enrichr library ENCODE Histone Modifications 2015

Set type: genes marked by a histone modification in a cell type, from ChIP-seq
Resource: http://genome.ucsc.edu/ENCODE/downloads.html

Genes (2000):
ZDHHC24, H4C5, MRPL58, L3HYPDH, LOC646471, NBN, MED25, MIR564, MIR320A, COX8A, NUP88, SCARNA4, ZNF837, CIT, LRRC47, LINC03042, KRT8, RNF181, CUEDC2, H3C10, SNHG7, PDHB, ANKRD49, ACYP1, FTH1,
AFG2B, NUDCD2, ITPKC, ALG6, LOC253039, PPP1R7, ZMPSTE24, MPV17L2, ZNF461, LINC00265, ZNF71, SLX4, BLOC1S5, PRPSAP2, IFT20, LENG1, RCE1, SNORD4B, RWDD4, RNF31, LOC284801, COL6A1, NSUN3, PBX2, ARPC2,
ZNF605, THOP1, RBM34, TSSC4, HCCS, PABPC1L, DUS2, PRDX2, BLOC1S5-TXNDC5, DHX34, MIR504, MIR937, CDC26, ZNF573, MIR3193, AGFG2, RGS5, NDC80, DHRS7B, DHRS12, METTL2A, LOC144438, FAM135A, YARS2, NEK9,
INSR, ALDH7A1, DNAJA3, FAM156A, WBP1, NEK8, TMEM161A, COA5, NOC4L, TMLHE, TEN1-CDK3, GON7, C1orf74, H1-10-AS1, MRPL49, PMS2, PSME1, TMUB1, SPNS1, BRCA1, GAL3ST3, DNAH14, EIF2A, STARD9, PGAP3,
MIR550A2, VPS33B, C11orf68, PSMC5, CALCOCO2, ATP6V1E1, PGGHG, ZSCAN20, RRP12, ZNF358, MIR663A, WDR77, MRPS15, TMEM208, SLC12A9, LRSAM1, HDAC8, TMEM9B, KBTBD7, CD2BP2, YIPF4, IKBKB, DMAP1, DMWD, ZFAND4,
MUTYH, SNORD52, TRIM22, MIR302B, PTGR2, SNORD11B, NTHL1, CECR3, ASMT, P3H3, SNORD4A, CCDC138, KMT5C, SCG3, DHDDS, RPPH1, SNORD104, ZNF205, SNORA50C, MIR4646, DDX41, DROSHA, WFDC3, EXO1, LYAR,
FOXRED1, AACS, ZSWIM4, PHOSPHO2-KLHL23, GEMIN6, FUCA2, NAF1, KRT10-AS1, PEX6, SNORD123, EAF1, ZNF880, PALB2, TIMMDC1, DNASE1L1, LOC100506083, SPAG5, AIG1, SORT1, NECAP2, PSMD6, MIR141, SYF2, ZNF594, HMMR,
MIR3198-1, NDUFB5, ZSWIM3, COQ8B, NPM3, MVK, RRP7BP, DDIT4, CCNG1, C1orf122, LOC148413, ALG10, COPE, TXN2, GNL3, GTSE1, DPPA4, DUS3L, MPND, ECI1, AP5Z1, PLIN2, RPL8, HMBS, MED1,
SNORD66, WDR18, LYSET, GNA14, BORCS8, LOC100128398, FBN3, TIMP1, ZNF333, SCAND3, MRRF, TWSG1, H4C8, TROAP, UBIAD1, MCM9, BBS4, ZNF252P-AS1, NUP188, FGFR4, PPIE, SDHD, SEC24C, LENG8, NDUFS7,
SZT2, PDCD2L, IFRD2, SNORD15B, ZIC2, ZSCAN32, DRAXIN, AHI1-DT, TMEM42, ATP5MGL, TMEM192, MRM3, ZNF577, GGNBP2, TMEM67, GNG10, KIF7, PAN2, RAD54L2, SLC30A6, GPC2, SNORA19, CENPH, CEP78, BST2,
GFER, MYL6B, SPCS1, MED18, ERCC4, PRPF3, LOC100288748, PSMB6, YIF1A, DBI, SPC24, CCDC87, C9orf78, TOP3A, RAB19, ALKBH6, TRIM23, SSR4, MTHFSD, ASB6, PNKD, SNORA41, PRDX4, LEMD2, UBC,
TIMM23, GLMN, ZFYVE19, TRUB2, ALG1, UCP2, MESTIT1, KDM4D, DPH2, SLC4A1AP, GMPPB, MTMR14, LETMD1, AIMP2, POLG, XRCC1, TRMT10B, IFT74, LHFPL6, RRN3P1, EXTL2, ZNF132, SOX21, RBL1, FADS3,
CCDC28A, NDUFA8, LOC595101, TRIP4, TMEM256, ST20, RNASEH1, LOC100652768, SNORA57, COMMD4, POLR3D, DUSP11, SLC7A6OS, BTD, DLG4, POLQ, MIR99B, ZMAT2, NSUN7, C11ORF48, MRPS12, PFAS, TAS2R19, PPP2R2D, IER3,
TUBA1B, EME1, TMEM214, HMOX2, NME6, OAZ3, ZNF432, TFB2M, CENPI, PYCR3, PMF1-BGLAP, TMSB10, LIPA, MLX, MCM7, SNRNP25, KIAA1191, LZTR1, KIF20A, TSPAN11, RPL29, H2AC17, LOC284385, COPG1, SNORA78,
FAU, FBXL9P, F11, RPUSD1, TMCO1, TAF10, ARHGEF39, FKBP1B, MIR302C, DUSP28, KRT18, CYB5R3, PSME2, TNFRSF12A, GLYCTK, TECPR1, SNORA13, HMOX1, SNORA3A, ALAS1, PRR19, BRWD1, ALKBH4, MIR4658, PSMB10,
EMC1, DBR1, HEATR6, BSDC1, KCTD13, PTMA, PHOSPHO2, SLC35G1, ACTB, TOMM22, CSF2RA, ALG2, NDUFA7, DICER1-AS1, FTL, TOE1, ODR4, TMEM203, YIPF1, SRGAP3, NDOR1, PKMYT1, MIR620, ATXN2L, ZNF222,
HUS1B, MRPL10, PTRH2, CAPN10, DDX27, DNAL4, RFNG, MIR20A, KCTD2, RPLP2, ZFAND2A, ACOX1, CTNS, USP39, H2BC10, MSANTD3-TMEFF1, SLC39A10, LARS2, MUL1, IFTAP, METTL1, SNORD1B, UQCR10, MIR3656, RGS16,
SFR1, TMEM127, MYG1, RPA2, SCARNA1, DNAJB11, ZNF768, PIWIL2, L3MBTL2, SNORD46, TRAPPC4, HNRNPH2, EOLA2, CENPA, FANCD2, PRORSD1P, POLR3C, POLI, RPF2, SNRNP27, TIMM22, RNF113A, MRPL20, XBP1, RBAK,
PFKFB4, DHODH, SLC31A1, MT1X, BLTP1, MOAP1, C22orf23, ZNRD2, MCRS1, PABIR2, GATC, COA6, SLC39A3, PON2, SSNA1, CNEP1R1, LOC219347, MMAB, VPS13D, GPKOW, MRPL54, SNX1, RPS27A, ZNF778, UBL7,
NADSYN1, PAXX, KARS1, ID3, NMRAL1, GTF2F1, NDUFA2, AP4B1, SUGP1, KDELR1, MIR148A, SLC38A10, CHAF1A, TFIP11, TMEM253, ZFP90, FANCM, SNORA6, LOC100335030, LOC100288069, WBP2, PUS7L, UBXN8, SNORA7B, SNORD96B,
BCS1L, GPN1, CRB2, TIMM9, FBXO8, POLL, GLI1, DDX28, TIGD5, LOC96610, RPL19, ZNF875, ABHD18, SNORD45B, RUSF1, ING4, CHST6, MRPS17, ZNF425, TRABD, ASCC1, COMMD6, CCDC25, ADHFE1, APEH,
ASH2L, CTU1, MED22, ZNF671, OFD1, TMA7, MIR92A1, PEX16, B2M, SLC35B1, ACAD10, RNF214, ST3GAL3, PRPF31, YIPF2, ZNF2, TIMM8B, TRAPPC3, ZNF226, ACTN3, NEMP1, H3C12, MRPL52, ARPC3, CCDC117,
SPATA33, RNF123, NDST1, LRFN4, GNS, ZBTB3, LZIC, FKBPL, ING1, ATP1A1-AS1, MCFD2, GGT7, LOC441242, LOC100506963, CDC42BPG, DALRD3, EIF1AD, POP1, SNORD51, ZNF211, BCKDHA, DRG1, FASTK, SUMF1, TARS2,
C15orf40, AP4E1, TMEM38B, GTF2H3, PIGX, RNF103-CHMP3, NUP43, IFITM1, PCDHB5, FNBP4, PEX19, ZNF174, CEP76, SNORD32A, CSTB, RND2, ANXA2P1, C2orf68, SRP9, RPAP2, BCAS4, CIDECP1, H2BC8, LARP7, NAA10,
PLCB3, ACP2, GCC2, MIR708, FLJ42351, BAG5, KXD1, LOC100630918, CMTM7, CES2, PSME3, SLC35E1, DCTN5, LOC653513, ARMC9, LOC100271836, MICAL1, GABRQ, PIN4, KAT5, EID2B, MRPS7, PPDPF, ZNF878, VMP1,
UCK1, GATB, NYAP1, TYW1B, NGDN, UFL1, TRAPPC11, SNORA16A, CFAP210, SAR1A, SCARNA16, PGLS, DPCD, TST, SDCBP2, MRPS10, CRTC1, SERTAD3, SNORD58B, YRDC, UBLCP1, TYW1, SRY, C12orf43, HES3,
RPS6KA2, MIR3664, SUPT7L, CPSF1, CALM1, FBXL18, RPL4, ANAPC16, HIRIP3, GEMIN2, RNASEK, AP1M2, MIR200C, CKB, QRSL1, CLDN4, INO80B, LOC100505666, SNORA71C, SAT2, VRK3, CEP19, TSFM, SNAPIN, NANS,
RBM8A, WDR45, SIKE1, ZNF337, MIR302A, ZNF785, NAGLU, RPS28, SNHG9, ANKRD39, LOC646851, VMA12, COPZ1, ZNF668, FLCN, APOE, LONP2, PDZD11, CSKMT, MIR4664, APBA3, SP8, IGHMBP2, HEY2, MIR3190,
SNORA80B, CEP89, LOC100507564, MAPK7, BAX, MORN1, SUSD1, CASC3, CPS1, PICK1, KDM2B, RBSN, ACACA, LINC00339, FZD8, TGIF2, LOC100133091, DDX49, PLPP6, IFT27, OPTN, SCPEP1, PHIP, MIR26A2, POLR2L,
ZNF567, SPSB3, PTCD3, SNORA70D, ZNF335, PCDHB3, TUBB2A, SNORD65, LOC100499484, STRADB, PEX26, HROB, RPS6KA1, ATP7A, USF3, P4HB, LOC157627, PITHD1, PEMT, NBR2, LSM10, LARP1, ZNF266, PPCDC, VEGFB,
ACAD11, LRRC41, PRKRIP1, SPINDOC, ZNF593, BAGE5, MIR1282, TBL3, CCNL2, CARD8-AS1, BAGE2, RNASEK-C17orf49, BCAS2, RBM48, AAAS, COPS7A, YIF1B, NUP85, WDR83, CHCHD2, KAT8, COX6B1, SCARNA2, SNORD69, CASKIN2,
GABPA, MIR4784, SNHG8, ZGRF1, NUDT12, ZNF224, ZNF408, BRAP, SNORD55, STRIP2, UTP6, INTS5, SPRED3, SNORD110, MED23, SLC7A2, TTC4, DHX38, KATNB1, TBCCD1, SNX4, FIS1, JMJD7-PLA2G4B, CHMP2A, C2orf42,
AAMP, MRPS24, DNAJC17, SLC35H1, HMGXB4, LOC100506801, ZDHHC22, ZNF407, CEP44, DDX54, COMMD2, GAS5, NOP14-AS1, ARHGAP1, NOL7, SNORD93, MIR661, KIF3B, LOC100289561, FOXH1, TMEM126A, ATP6AP1, PHB2, JKAMP, PRMT7,
YJU2B, SLC25A14, SLC13A3, MIR3944, ZNF136, DDX59, XPO5, VGLL3, HDHD3, TK1, MRPL34, CEP104, ZNF793, TIGD7, DRAP1, DNAL1, MTMR1, ZSCAN21, LOC100506469, FOXD3, ZNF75A, SNORA2B, MIER3, ATP5ME, MRPL4,
NKAIN1, ARFIP2, HINFP, MSH3, ZBTB48, ERAL1, MPHOSPH10, IMP4, TBCE, PDSS2, LOC100505815, TUFM, MRPL16, FOS, CENPP, RIT1, RBM23, CDKL2, ATP6V0D1, GALNT4, RFT1, C5orf22, ESS2, PPP4R3B, GPR183,
COX19, DDX12P, PSMD2, GET3, MECR, CIAO1, C8orf58, LOC391322, ZNF329, CCDC159, SIRT3, SIGMAR1, PHB1, KAT2A, ZKSCAN4, XRCC6, MRPL55, CWC15, LOC729609, METTL2B, PSKH1, NIPSNAP2, HARS1, SCARNA6, DSC2,
SLC35A3, CYBA, SNORA17B, TTI2, PARP2, LOC100192204, SMIM26, RNF166, NMT1, MTFP1, MIR301B, KLHDC7A, CUTC, C2CD5, MCM8, PARK7, PCNX3, ZNF487, SYS1, RFXANK, TYK2, WDR41, POP4, LOC100506713, TFPT,
KIF13B, THOC5, SEMA6C, CARS2, MIR3939, SIN3B, TMED4, USP4, TMEM150A, MIR425, SNORD49A, DHFR2, HEXIM1, COA4, SNAPC4, DNTTIP1, TSPAN4, CBY3, TSPAN6, ZNF223, COX5B, MIR1908, AFMID, RSPH3, AHI1,
DELE1, TOP6BL, LOC100131691, CDK11B, UQCRH, RPS6KB2, PGM3, H3C4, GPAM, SNORD21, RPS21, PHYHIP, ATP5PD, TIMM29, WDR55, MIR183, H2AC8, POC5, LYSMD1, MORN5, SETD6, PMPCA, CIAO2B, SRXN1, ERLIN1,
POLDIP2, LOC283922, TRAPPC6A, STRN4, ZFAS1, MTIF2, DCPS, GLT8D1, ATG2B, CDCA8, ATP8B2, QARS, NOSIP, MYO9A, MPI, NECAP1, LOC389247, ZNF527, GSTP1, ZNF182, MIR18A, RPP25L, THOC6, PBRM1, MAD2L2,
GLOD4, EIF3I, SARS2, ENTPD7, PDCL3, SLC35A5, HSPA8, SNORA71E, DPY30, FAM131B, STK16, RRAGC, NEURL4, PSMD9, HSPA5, PLD3, MIR663B, MIR148B, LOC387723, HDHD5, TMEM267, PSMB4, EXOSC5, ARPC4, LOC100287765,
CCDC32, SLC6A8, PRCP, LANCL1, ADAMTS16, NDUFV1, RNASEH2C, UQCR11, WDR37, TMEM147, RECQL4, RAD9A, GATD1, NAB2, DDX56, URM1, SNORA26, SHPK, TPM1, NEMF, TPR, FOXJ2, TBC1D13, ERCC3, STOML2,
CNST, SNORA61, IGFBP4, BRK1, RPL10, PDCD11, MRPL11, ZNF566, SPOUT1, HSPBAP1, SEC61B, SMIM8, PPCS, COPS6, KYAT1, IFNLR1, IER2, LOC644248, TUBD1, TAF8, ELK1, ZNF252P, VCAN, ARSA, ATG2A,
ZNF480, ZNF274, TTC27, HMGA2, FRA10AC1, GTF3C6, SCNM1, ZNF213, UBR7, TBC1D25, TCEAL9, PMS2P4, ACAA2, MIR124-1, NAALAD2, PTPDC1, DSN1, COX15, PAFAH1B2, EEF1D, GPAA1, ARGFXP2, TRAPPC2B, VPS25, ZNF91,
MIR4683, IMPDH2, TPP1, ZNF684, IDH3B, DHFR, LLPH, ZNF496, FDXACB1, HMGCL, PRMT9, LRRC8A, MRPL28, ERCC6, SNORA55, TUBGCP6, CDCA3, GPATCH1, DYNLT2, LOC100630923, GYS1, FKBP15, MAN2B1, GNAS, ABCC10,
TMEM128, SGF29, H1-10, GAPDH, TUBB2B, MYDGF, IFT81, NAT14, MIF, NAT9, MAT2A, SUGT1P3, LOC100302650, BOLA3, BORCS8-MEF2B, CKAP2, JMJD7, NAP1L2, TSLIG3A, C10orf95, NQO2, HIF3A, PLCXD1, UQCRC1, PCDHB2,
MRPL48, NUDT16L1, CSTPP1, TADA2A, UFSP2, LOC339874, SCARNA15, MRPL9, BICDL2, NCAPD2, PSMC4, ZNF41, PPP1R13L, ZSCAN31, CHFR, MRPL12, SNHG20, TMEM256-PLSCR3, HEMK1, PAK6, MAP3K13, ZSCAN23, RABEPK, NOTCH3, INPP5K,
KATNIP, TMEM14EP, TRMT6, DTYMK, POLRMT, LOC100506668, MSRB1, GPATCH3, ADAMTS10, RNF5P1, ATF6, RAB3A, LOC728554, PSMD5, PSENEN, TIMM10, PKP2, ZMAT5, PLEKHM3, CLDN6, ATP6V1F, SPACA6, RBBP4, BABAM1, TEX261,
GPX8, COA3, ZNF579, NDUFB7, LOC283299, SAXO6, MFSD12, ZNF500, SDHAF2, ZNF429, CCDC43, SNORA44, OXNAD1, FLYWCH1, BMS1P4, C19orf47, MIR19B1, RPAP3, BAGE4, EIF3G, PEBP1, RWDD2A, ATP5F1D, LOC728743, FLJ30679,
PYGO2, NUCB1, GALM, THAP7-AS1, LRWD1, BAGE3, DTX3, MTOR, EME2, ATP5MJ, ALKBH2, TAF12, NOP9, H2AJ, MEAK7, LGALSL, TRAFD1, STX10, UBXN1, TOP3B, RPS2, ICMT, GON4L, SLC52A2, RUVBL2,
MRPS18C, ETF1, TSLIG1, FBXO48, ZNF717, MIR3155A, E4F1, ZNF510, NEU1, CISD1, UQCC1, SERP1, ZCCHC4, MRPL27, SURF2, MTG2, ATP5PF, ZNF786, SNRPD2, CA14, BLTP2, CDK10, ZBTB49, NEK2, PGRMC2,
ATP5MK, NDUFB10, SPSB2, ZNFX1, DOK1, SPATA24, C1orf50, P4HTM, MIR3155B, TERF2IP, PRELID3A, PIGA, CHAMP1, ZNF251, HEMK2, SRM, BIVM, F3, COG6, GMEB2, TXNIP, KTI12, SOX3, PCGF6, BECN1,
MIR4762, TRO, UBA3, PKIG, METTL18, LAMTOR2, NUMBL, FAM234A, H3C8, LINC00685, EIF2B2, SNX32, PCYOX1L, MRPL46, ELAC2, C16orf95, CPPED1, LRRC27, AGRN, PARP6, SNX17, NRARP, SNORD35B, SNORD59A, AP2S1,
H2BC17, TUT1, SCARNA17, SLC35A4, CBX5, TNFRSF8, CEP55, BBS1, ZSWIM1, ADAMTS13, LCMT2, MAF1, GTSE1-DT, PIDD1, MIR19A, FANCA, RBM42, ZNF582, MCRIP1, SENP8, RTF1, FAM199X, GPATCH11, TPRG1L, NKAPD1,
ACTR2, MIR130A, NFKBIZ, CLP1, TTTY18, VPS33A, CC2D1A, RPL7A, NUP214, GPR139, RNASEH2A, GSK3A, LOC729156, PTPRU, ATXN7L3, DCAF13, ZFP37, LOC554206, MTO1, ZNF790, HSD17B10, MIR3687, ECI2, LOC100130581, EIF2B3,
RNF25, ATP5PB, PER1, YEATS4, PCOLCE, MAGOH, JRKL, RPS23, EMG1, NUDT16, DIP2C-AS1, NUF2, ESRG, TOMM6, TRAK2, PAGR1, GRHPR, TRAIP, MCCC1, ENPP5, BPHL, MORN2, KAT14, SDR39U1, THADA,
RARRES2, STK36, RFX1, CCDC51, METTL4, SPG21, ARV1, PRPF18, CEP250, TRIAP1, SF3B2, RIMS3, HARS2, TMEM209, C1orf54, DHX57, C18orf32, XPC, LOC100507066, GRWD1, MIR4285, POM121C, APBB3, FIBP, ZNF614,
EFCAB6, MIR125A, BOLA3-DT, DHCR7, RPAP1, UQCRQ, MYCBP, RELA, ARPC4-TTLL3, STRA13, GUSBP11, LOC100505648, LOC100507557, PAM, NOL12, PIH1D1, ZNF197, MEA1, RWDD2B, RAB5C, ZNF398, BRD8, CANT1, ALG8, DHRS1,
HMGN4, ASL, CAPNS1, ZNF420, ATRIP, SUPT4H1, VPS11, KCTD5, ZDHHC8, SMYD4, PECR, ABT1, NDUFAF8, PDPK1, ARHGAP19-SLIT1, BAGE, LGMN, ACOT8, SLC39A11, DFFA, PIGT, IRF3, GINS3, HAUS1, EIF1AY,
SCYL1, EIF3K, HOOK2, SLC22A20P, DPM3, BRWD1-AS1, UNC50, DNAJC28, ZNF839, TMEM169, SEMA4C, MIR3655, RRP36, RAD51, WDR90, SNORD121B, NCBP3, ASAH2B, EXOSC4, LOC100616668, SCRIB, SRPRA, SNORD88C, RETREG2, UGGT2,
TUBGCP5, COQ3, SYDE1, AHSA1, GSEC, SMPDL3B, FKTN, CLDN20, SLC18B1, YJU2, SAT1, TUSC2, RAMAC, TBCD, BAG1, MLLT10P1, INO80E, TSGA10, ZNF544, POGLUT2, ARFGAP1, SNX19, JMJD6, HLTF, PWP1,
PRXL2A, ZNF502, ITPA, PRRT3, ING2, GIPC1, RIPK1, GCDH, MTX3, MAPDA, ENO3, HINT2, CTC1, GGCX, TNFAIP1, MRPS34, LAMTOR4, OSTM1, YIPF3, PCDHGC4, SNORD74, SPAST, GTF3C3, FTSJ3, CPSF4,
ZGPAT, TAF2, NDUFA1, ZNF585A, ZSCAN22, H2AC7, TMSB4Y, MIR17, GLB1L, RIDA, CHMP1A, PPIB, ATP2A1, IFT52, ANGPTL7, TPRKB, TRAPPC12, SURF1, INPPL1, SDHAF1, CHMP5, CIC, ARHGAP19, NDUFA3, MIR4657,
CHAF1B, ASCC2, ZNF646, SMCR8, LOC100379224, LMAN2L, GAA, CRABP1, FAM76B, TRIML2, POM121, KRABD4, CLPTM1L, CIZ1, LINC00102, SLC38A9, SNORD42A, ZNF334, ZC3H10, ATF6B, POLH, MIR3191, LDAH, C3orf18, MRPL21,
RFC2, LOC386758, ZNF345, NBPF1, TMEM234, CTPS2, CXCL5, SNORA23, UBTF, LOC400752, ZNF561, USP11, ZFAND1, ZNF155, ATG3, IFT43, COQ5, IFITM3, LIPT1, RPS6KB1, MANF, RBAK-RBAKDN, MVP, LOC401397, H1-3,
KHDRBS1, SDHAF4, VPS53, CTU2, MTFMT, C11orf24, MAU2, WDR73, EMC9, CSTF2, EIF2S1, PQBP1, PODNL1, PSMB3, FAM32A, C22orf39, UBL5, RPS25, DDX19A, LRRC59, FBXL6, ZNF689, ZNF473, ERMARD, TAF6L,
WFS1, EIF2D, SNORD54, ZNF623, PRORP, POGLUT1, RPL23AP64, MGC72080, RRN3P3, LSM3, MIR130B, RPA1, LOC100306951, PYCR1, SNORA17A, GTPBP1, PARS2, TMED9, METTL23, ZPR1, DERL2, KIF4A, SLX4IP, CENPK, SPAG5-AS1,
FAAP24, NUB1, DOP1B, ERCC5, MAST1, METTL26, EIF4A1, ERBB2, ZIC3, METTL21A, ARRB1, CCDC121, SLC60A2, LYRM2, SRP14, TEFM, ZNF829, C8orf33, CYB561A3, STEEP1, ARMCX2, B4GALT7, MIR3654, ZBED8L, SNORD72,
LCA5, EHD1, TCEANC2, BANF1, EDEM2, ZNF524, CENPE, ZNF45, RASSF7, ARID3A, POLR2G, TTPAL, PPWD1, TMSB4X, SLC38A12, ZNF300, LOC254100, LOC100507173, WDR3, STX8, PTCD1, H1-4, HEXIM2, MIGA2, COA8,
TIMM17B, CEP162, ZNF225, ARMH3, HEATR5B, MNT, DPH3, SMIM15, XAB2, SNORD101, LOC100268168, ZNF235, USP21, TRNAU1AP, C19orf25, PCGF1, SEC14L1, KIAA0586, NQO1, DFFB, TADA3, IFT25, ENO2, IRAK4, PTPN6,
TIMM10B, ATG4D, ZNF606, MIR4513, SLC25A16, EXOG, BPGM, SMDT1, NMNAT1, MIR96, MIR1253, PCSK7, MIR4322, MIR550B2, MIR4461, RCC1L, HTRA2, UQCC2, ENTR1, ZNF557, NOL9, ROCK1P1, ZMYM3, RPL41, PRPF4,
KIF24, ZNF844, TRAPPC13, DDX51, SNORD68, POLR2F, RRN3, CCS, CCDC82, GFUS, COQ7, PRKCSH, MRPL15, CHTF18, IK, VPS45, SUOX, INO80B-WBP1, SLC35B2, WDR83OS, CLPP, SLC25A5-AS1, PHTF1, MCEE, IMMP2L,
RPAIN, SNORD105, LOC100507462, TCEAL4, TVP23B, MRPL35, POLR3K, MRPL38, CD68, EPG5, ATAD3A, LRFN3, MIRLET7E, THOC3, LOC100131089, HELQ, GLE1, TACO1, NDUFA12, RARS1, CCDC61, ACADVL, ATP5F1A, H4C2, LOC642361,
MRE11, JADE2, NLGN1, LOC100505761, CNPPD1, TMUB2, PSMC3, QPCTL, NLE1, ANKRD9, ING3, ZNF677, CBY1, LAMTOR5, AMT, MIR1292, SNORD50B, MIR4781, MIR3146, PMF1, PIGY, CCDC180, ZSCAN25, RTCB, SEZ6L2,
FAM219B, LOC652276, TRAPPC2, SDHC, GPR107, UTP14A, DYNC2I2, SNORD58A, MED8, IDH3G, NCAPH2, TXNL4B, SNORD139, GCAT, ZWILCH, SLC71A3P, RALGDS, MRTO4, POLR1A, PEX1, MORF4L2, NR1H3, SYS1-DBNDD2, RPS6, ANKRD30BL,
RPL12, TAF13, C2orf76, TELO2, THAP3, NDUFAF3, ANKRD40, SNX21, ERCC1, SNORD59B, MRPL47, ZNF268, MMAA, ZBED8, SNF8, NDUFB8, DOLPP1, HEBP2, TEN1, ENSA, GK5, MRPS23, MIR1827, LOC100132774, SLC25A39,
SNORD50A, H3C6, SORD, EXOSC9, TEPSIN, CEP95, COQ4, FLAD1, POLA2, POLR1H, MRPS21, MBD4, TBL2, BPNT1, CPT1C, RRP7A, CLU, ZNF583, MIR191, ANAPC2, HERC2, GOLM2, SH3BP1, SIRT7, ZNF547,
MRPS26, MTRF1, ZNF568, TSC2, TMEM205, MIR4254, CCDC124, CLCN2, RNF115, BRME1, ZNF142, HNRNPA1L2, TWF2, POLR1C, SHCBP1, MRPS11, TMEM138, NOP53, CLDN9, CWF19L1, MGST3, RPL26L1, LINC00471, RING1, PIH1D2,
LOC100272228, METTL6, MPV17, FAHD2A, SLC39A13, SNORA24, RTN4IP1, TSKU, XRN2, CEP57, ZBTB37, ZC3HC1, AP3B2, DOLK, LOC440288, MOGS, BRF2, ZNF17, KCNJ13, LYSMD4, ATG7, DNMBP-AS1, NUP37, GDAP2, PAFAH2,
HIGD2B, ECSIT, RAD51B, ZNF581, CENATAC, RGS2, EIF2B4, CEP128, POLR2J3, MPST, PEX10, UQCC3, MIR4647, ST3GAL4, EIF2B1, SPMIP5, SNORD2, DYNC2I1, KCTD14, TRIM6-TRIM34, SNORA69, GPS1, TSG101, LRRC14, CFAP68
